Organism: Danio rerio
Source: FishEnrichr library GO Biological Process 2018
Set type: genes annotated to a Gene Ontology biological process

Genes (37):
- e2f7 (E2F transcription factor 7)
- tbx1 (T-box transcription factor 1)
- fam49a
- snapc2 (small nuclear RNA activating complex, polypeptide 2)
- notch3 (notch receptor 3)
- bms1 (BMS1 ribosome biogenesis factor)
- nol9 (nucleolar protein 9)
- dld (deltaD)
- cnr2 (cannabinoid receptor 2)
- meis3 (myeloid ecotropic viral integration site 3)
- rbpja (recombination signal binding protein for immunoglobulin kappa J region a)
- arnt2 (aryl hydrocarbon receptor nuclear translocator 2)
- snapc4 (small nuclear RNA activating complex, polypeptide 4)
- tnfa (tumor necrosis factor a (TNF superfamily, member 2))
- epas1b (endothelial PAS domain protein 1b)
- pdx1 (pancreatic and duodenal homeobox 1)
- hhex (hematopoietically expressed homeobox)
- met (MET proto-oncogene, receptor tyrosine kinase)
- srp54 (signal recognition particle 54)
- klf6a (KLF transcription factor 6a)
- cebpa (CCAAT enhancer binding protein alpha)
- cdipt (CDP-diacylglycerol--inositol 3-phosphatidyltransferase (phosphatidylinositol synthase))
- onecut1 (one cut homeobox 1)
- e2f8 (E2F transcription factor 8)
- rbpjb (recombination signal binding protein for immunoglobulin kappa J region b)
- dnah7 (dynein, axonemal, heavy chain 7)
- cnr1 (cannabinoid receptor 1)
- thrb (thyroid hormone receptor beta)
- notch2 (notch receptor 2)
- nr5a1a (nuclear receptor subfamily 5, group A, member 1a)
- tcf21 (transcription factor 21)
- ppm1kb (protein phosphatase, Mg2+/Mn2+ dependent 1Kb)
- tnfb (tumor necrosis factor b (TNF superfamily, member 2))
- prickle1a (prickle homolog 1a)
- pctp (phosphatidylcholine transfer protein)
- cpn1 (carboxypeptidase N subunit 1)
- foxa3 (forkhead box A3)

Set: gfer
